# ventral organ ganglion

Organism: Drosophila melanogaster
Source: Alliance of Genome Resources curated wild-type expression

Ganglion that contains the cell bodies of neurons associated with the larval ventral organ. It connects to the central nervous system via the maxillary nerve.

Genes expressed here (3):
- ct (cut): (embryonic stage 16, immunohistochemistry) PMID:22307614
- Dll (Distal-less): (embryonic stage 16, immunohistochemistry) PMID:22307614
- Ir25a (Ionotropic receptor 25a): (third instar larval stage, in situ reporter) PMID:36452407

Identifier: FBbt:00100394
Parent terms: is a ganglion; part of larval antennal segment
